Gene group: 5'-3' rna exonucleases (5-3-XRNASE)
Species: Drosophila melanogaster
Database: FlyBase gene groups
Identifier: FBgg0001479
Parent terms: subgroup of Rna exonucleases (XRNASE)

Members (4):
Cpsf73, pcm, Rat1, Rai1
